# HCC364-lung

Organism: Homo sapiens
Source: Enrichr library Achilles fitness
Set type: genes whose shRNA knockdown changes the fitness of a cancer cell line more than in other lines
Resource: http://www.broadinstitute.org/achilles

Fitness increased (141):
MVD, PPARD, DGKQ, PLXNB2, RNF19B, SYCP2L, MCM2, DHPS, ANTXR2, FOXO3B, GAK, UGT1A1, OR2G3, WDR83, LEP, AKR7L, EPB41, TOMM40, CENPU, TUBG1, DMBX1, AKR7A2, WDR18, PLXNA1, PSMC4,
USP9X, ALDH8A1, PCDH15, NIFK, HNF4G, SDHC, INPP5F, MAP2K6, IL4, TRAF3, TSC2, MKRN3, CBFB, TEAD3, CYP51A1, EBNA1BP2, SOS1, ADCYAP1R1, FXYD1, CD36, GPR155, TRAIP, MARF1, C5, SNAPC2,
TSLP, OR56B1, FOXP2, ATP5MF-PTCD1, SLC31A1, AKR7A3, GTF2A1L, OR52L1, HSDL2, PIN1P1, ARSF, VCP, HRH2, CCL25, TMEM209, CTSE, OR6B3, EMC1, RARS1, BARHL1, CD72, PRRG4, LEO1, FOXO3, KRTAP5-2,
OR7G2, RNF212, UCK1, PQBP1, FDPSP2, LMBR1, PDE6B, PSMA7, TOPBP1, RSPH1, AGFG1, PTPN11, HCRTR2, TPO, YPEL2, TPK1, PISD, TRIM24, PRAG1, ALAS1, SLC5A3, IQGAP1, ZBTB22, IMPG2, POP7,
TAF8, NAAA, AUP1, TAF10, ESRRA, CYBA, PCDH11Y, NUCKS1, MRPL38, EEF1A1, PRKCE, UGT1A7, PRPF18, AKR7A2P1, SUB1, GPR83, KIR2DS4, MED14, CDH3, DHRS13, NKX2-5, COX4I1, SFTPB, HNRNPK, KAT2B,
IL12RB1, IL26, SNRPA1, DNAI1, RPS4X, SRM, MRPL37, CPE, NDUFAF1, NEDD8, SPTAN1, ACOT4, FCRLA, MXRA5, GABRA3, ISL1

Fitness decreased (95):
- ZNF563 (zinc finger protein 563)
- AHCYL1 (adenosylhomocysteinase like 1)
- WSB2 (WD repeat and SOCS box containing 2)
- PLCD3 (phospholipase C delta 3)
- PSMC3 (proteasome 26S subunit, ATPase 3)
- LSM2 (LSM2 homolog, U6 small nuclear RNA and mRNA degradation associated)
- CRKL (CRK like proto-oncogene, adaptor protein)
- MAPK1 (mitogen-activated protein kinase 1)
- SLC25A13 (solute carrier family 25 member 13)
- POLR2A (RNA polymerase II subunit A)
- MYBL1 (MYB proto-oncogene like 1)
- PRMT6 (protein arginine methyltransferase 6)
- OXSM (3-oxoacyl-ACP synthase, mitochondrial)
- SNTB1 (syntrophin beta 1)
- FAM120A (family with sequence similarity 120 member A)
- PRDX1 (peroxiredoxin 1)
- SYT9 (synaptotagmin 9)
- SEMA3A (semaphorin 3A)
- SP3 (Sp3 transcription factor)
- URI1 (URI1 prefoldin like chaperone)
- TUBB4B (tubulin beta 4B class IVb)
- HAUS1 (HAUS augmin like complex subunit 1)
- CTRL (chymotrypsin like)
- RAPGEF1 (Rap guanine nucleotide exchange factor 1)
- BCL2L1 (BCL2 like 1)
- NTRK3 (neurotrophic receptor tyrosine kinase 3)
- BMAL1 (basic helix-loop-helix ARNT like 1)
- SDS (serine dehydratase)
- PMM1 (phosphomannomutase 1)
- MYL12A (myosin light chain 12A)
- GPX1 (glutathione peroxidase 1)
- SMARCA5 (SNF2 related chromatin remodeling ATPase 5)
- LMNA (lamin A/C)
- EGLN1 (egl-9 family hypoxia inducible factor 1)
- MEN1 (menin 1)
- SEC24D (SEC24 homolog D, COPII component)
- NECTIN2 (nectin cell adhesion molecule 2)
- CLSTN2 (calsyntenin 2)
- CP (ceruloplasmin)
- GNA13 (G protein subunit alpha 13)
- EBAG9 (estrogen receptor binding site associated antigen 9)
- TEAD1 (TEA domain transcription factor 1)
- BRCC3 (BRCA1/BRCA2-containing complex subunit 3)
- EPB41L1 (erythrocyte membrane protein band 4.1 like 1)
- PRICKLE1 (prickle planar cell polarity protein 1)
- APOH (apolipoprotein H)
- ARHGAP24 (Rho GTPase activating protein 24)
- ESCO1 (establishment of sister chromatid cohesion N-acetyltransferase 1)
- IFI16 (interferon gamma inducible protein 16)
- PDE6D (phosphodiesterase 6D)
- PFN1 (profilin 1)
- PSMB5 (proteasome 20S subunit beta 5)
- PIK3R1 (phosphoinositide-3-kinase regulatory subunit 1)
- ITGAV (integrin subunit alpha V)
- RFC1 (replication factor C subunit 1)
- METAP2 (methionyl aminopeptidase 2)
- MLC1 (modulator of VRAC current 1)
- GTPBP3 (GTP binding protein 3, mitochondrial)
- CABP1 (calcium binding protein 1)
- CDC25B (cell division cycle 25B)
- FGF21 (fibroblast growth factor 21)
- UMODL1 (uromodulin like 1)
- FOXK1 (forkhead box K1)
- H2AC8 (H2A clustered histone 8)
- PGP (phosphoglycolate phosphatase)
- ZNF805 (zinc finger protein 805)
- CBFA2T3 (CBFA2/RUNX1 partner transcriptional co-repressor 3)
- CWF19L1 (CWF19 like cell cycle control factor 1)
- PHF11 (PHD finger protein 11)
- FURIN (furin, paired basic amino acid cleaving enzyme)
- ABLIM3 (actin binding LIM protein family member 3)
- RNASEH2A (ribonuclease H2 subunit A)
- CAD (carbamoyl-phosphate synthetase 2, aspartate transcarbamylase, and dihydroorotase)
- ACHE (acetylcholinesterase (Yt blood group))
- SNRPC (small nuclear ribonucleoprotein polypeptide C)
- ANGPT2 (angiopoietin 2)
- SLC4A8 (solute carrier family 4 member 8)
- CHD1 (chromodomain helicase DNA binding protein 1)
- SLC1A7 (solute carrier family 1 member 7)
- ZMIZ1 (zinc finger MIZ-type containing 1)
- PDE1A (phosphodiesterase 1A)
- SULF1 (sulfatase 1)
- HMMR (hyaluronan mediated motility receptor)
- USP40 (ubiquitin specific peptidase 40)
- LHX5 (LIM homeobox 5)
- OR2T1 (olfactory receptor family 2 subfamily T member 1)
- CTPS2 (CTP synthase 2)
- HMOX2 (heme oxygenase 2)
- RNF144A (ring finger protein 144A)
- MSANTD2 (Myb/SANT DNA binding domain containing 2)
- LARS1 (leucyl-tRNA synthetase 1)
- ITGA4 (integrin subunit alpha 4)
- CYP2R1 (cytochrome P450 family 2 subfamily R member 1)
- CENPF (centromere protein F)
- PSIP1 (PC4 and SRSF1 interacting protein 1)
